# Branched-chain amino acid catabolism

Organism: Homo sapiens
Source: Harmonizome dataset Reactome Pathways 2024
Set type: pathway
Association: protein-pathway associations from curated pathways
Measurement: association by literature curation

Genes (21):
- ACAD8 (acyl-CoA dehydrogenase family member 8)
- ACADSB (acyl-CoA dehydrogenase short/branched chain)
- ACAT1 (acetyl-CoA acetyltransferase 1)
- ALDH6A1 (aldehyde dehydrogenase 6 family member A1)
- AUH (AU RNA binding methylglutaconyl-CoA hydratase)
- BCAT1 (branched chain amino acid transaminase 1)
- BCAT2 (branched chain amino acid transaminase 2)
- BCKDHA (branched chain keto acid dehydrogenase E1 subunit alpha)
- BCKDHB (branched chain keto acid dehydrogenase E1 subunit beta)
- BCKDK (branched chain keto acid dehydrogenase kinase)
- DBT (dihydrolipoamide branched chain transacylase E2)
- DLD (dihydrolipoamide dehydrogenase)
- ECHS1 (enoyl-CoA hydratase, short chain 1)
- HIBADH (3-hydroxyisobutyrate dehydrogenase)
- HIBCH (3-hydroxyisobutyryl-CoA hydrolase)
- HSD17B10 (hydroxysteroid 17-beta dehydrogenase 10)
- IVD (isovaleryl-CoA dehydrogenase)
- MCCC1 (methylcrotonyl-CoA carboxylase subunit 1)
- MCCC2 (methylcrotonyl-CoA carboxylase subunit 2)
- PPM1K (protein phosphatase, Mg2+/Mn2+ dependent 1K)
- SLC25A44 (solute carrier family 25 member 44)

Link: https://reactome.org/PathwayBrowser/#/R-HSA-70895
